LINC01515
Homo sapiens, Enrichr library lncHUB lncRNA Co-Expression

Set type: genes whose expression correlates most with the named gene across public RNA-seq samples
Resource: https://amp.pharm.mssm.edu/lnchub/

Genes (100):
- ZNF493 (zinc finger protein 493)
- ZNF518A (zinc finger protein 518A)
- EBLN2 (endogenous Bornavirus like nucleoprotein 2)
- RC3H1 (ring finger and CCCH-type domains 1)
- PHC3 (polyhomeotic homolog 3)
- VPS13B (vacuolar protein sorting 13 homolog B)
- TAS2R3 (taste 2 receptor member 3)
- KIAA0825 (KIAA0825)
- ALMS1 (ALMS1 centrosome and basal body associated protein)
- ZNF33A (zinc finger protein 33A)
- ZNF780B (zinc finger protein 780B)
- ARID2 (AT-rich interaction domain 2)
- SREK1 (splicing regulatory glutamic acid and lysine rich protein 1)
- POU5F2 (POU domain class 5, transcription factor 2)
- ARID1B (AT-rich interaction domain 1B)
- ZNF207 (zinc finger protein 207)
- AGO3 (argonaute RISC catalytic component 3)
- RPAP2 (RNA polymerase II associated protein 2)
- INO80D (INO80 complex subunit D)
- CPLANE1 (ciliogenesis and planar polarity effector complex subunit 1)
- TAS2R30 (taste 2 receptor member 30)
- ZNF506 (zinc finger protein 506)
- VPS13C (vacuolar protein sorting 13 homolog C)
- IRAK1BP1 (interleukin 1 receptor associated kinase 1 binding protein 1)
- OCLM
- ANKRD26 (ankyrin repeat domain 26)
- SPDYE5 (speedy/RINGO cell cycle regulator family member E5)
- BAZ2B (bromodomain adjacent to zinc finger domain 2B)
- PHIP (PHIP subunit of CUL4-Ring ligase complex)
- NHLRC2 (NHL repeat containing 2)
- TYW5 (tRNA-yW synthesizing protein 5)
- RBM12B (RNA binding motif protein 12B)
- PUS7L (pseudouridine synthase 7 like)
- C11orf65 (chromosome 11 open reading frame 65)
- ZNF124 (zinc finger protein 124)
- ANKRD61 (ankyrin repeat domain 61)
- SPATA31G1 (SPATA31 subfamily G member 1)
- LCOR (ligand dependent nuclear receptor corepressor)
- SPDYE1 (speedy/RINGO cell cycle regulator family member E1)
- ZNF782 (zinc finger protein 782)
- GLIPR1L1 (GLIPR1 like 1)
- GCNT7 (glucosaminyl (N-acetyl) transferase family member 7)
- SPDYE16 (speedy/RINGO cell cycle regulator family member E16)
- NUFIP2 (nuclear FMR1 interacting protein 2)
- BDP1 (BDP1 general transcription factor IIIB subunit)
- DNAH14 (dynein axonemal heavy chain 14)
- PLEKHA3 (pleckstrin homology domain containing A3)
- ANKAR (ankyrin and armadillo repeat containing)
- MON2 (MON2 regulator of endosome-to-Golgi trafficking)
- ANKRD36 (ankyrin repeat domain 36)
- ZNF852 (zinc finger protein 852)
- PTAR1 (protein prenyltransferase alpha subunit repeat containing 1)
- ARL13A (ARF like GTPase 13A)
- SMG1 (SMG1 nonsense mediated mRNA decay associated PI3K related kinase)
- RIF1 (replication timing regulatory factor 1)
- MBD5 (methyl-CpG binding domain protein 5)
- ADAM20 (ADAM metallopeptidase domain 20)
- N4BP2L2 (NEDD4 binding protein 2 like 2)
- ZNF546 (zinc finger protein 546)
- USP45 (ubiquitin specific peptidase 45)
- TAS2R13 (taste 2 receptor member 13)
- HELZ (helicase with zinc finger)
- FSIP2 (fibrous sheath interacting protein 2)
- ZNF460 (zinc finger protein 460)
- ZNF81 (zinc finger protein 81)
- ZBTB37 (zinc finger and BTB domain containing 37)
- ZBTB44 (zinc finger and BTB domain containing 44)
- MYSM1 (Myb like, SWIRM and MPN domains 1)
- NFAT5 (nuclear factor of activated T cells 5)
- UBN2 (ubinuclein 2)
- ZNF141 (zinc finger protein 141)
- NKTR (natural killer cell triggering receptor)
- C6orf163 (chromosome 6 open reading frame 163)
- TAS2R4 (taste 2 receptor member 4)
- CCDC7 (coiled-coil domain containing 7)
- ZNF611 (zinc finger protein 611)
- CARF (calcium responsive transcription factor)
- ZNF484 (zinc finger protein 484)
- ZNF417 (zinc finger protein 417)
- TAS2R50 (taste 2 receptor member 50)
- TNRC6B (trinucleotide repeat containing adaptor 6B)
- TAS2R46 (taste 2 receptor member 46)
- TAS2R20 (taste 2 receptor member 20)
- MAP3K2 (mitogen-activated protein kinase kinase kinase 2)
- VPS13A (vacuolar protein sorting 13 homolog A)
- ZNF451 (zinc finger protein 451)
- GDAP2 (ganglioside induced differentiation associated protein 2)
- TAS2R19 (taste 2 receptor member 19)
- ZNF292 (zinc finger protein 292)
- BRWD1 (bromodomain and WD repeat domain containing 1)
- ZNF891 (zinc finger protein 891)
- BIRC6 (baculoviral IAP repeat containing 6)
- WDPCP (WD repeat containing planar cell polarity effector)
- SLC60A2 (solute carrier family 60 member 2)
- KMT2C (lysine methyltransferase 2C)
- SHPRH (SNF2 histone linker PHD RING helicase)
- ZNF26 (zinc finger protein 26)
- ANKRD36B (ankyrin repeat domain 36B)
- ZNF808 (zinc finger protein 808)
- ZNF717 (zinc finger protein 717)
